Organism: Caenorhabditis elegans
Source: WormEnrichr library Phenotype AutoRIF
Set type: genes linked to the term through PubMed papers that mention both

Genes (12):
cdc-25.1, hcp-3, him-10, his-71, his-72, hpl-1, hpl-2, htas-1, htz-1, knl-1, kvs-1, sel-12

Gene set: embryonic cell physiology variant
